Flt-3 Inhibitor III
Homo sapiens, DSigDB

Evidence: kinase inhibitor profiling, RBC panel

Targets (1):
- FLT3 (fms related receptor tyrosine kinase 3): 3.1% of control activity at 0.5uM
